# bis(5'-nucleosyl)-tetraphosphatase (asymmetrical) activity

Organism: Canis lupus familiaris
Source: Gene Ontology annotations
Aspect: molecular function
Evidence codes: IBA biological aspect of ancestor; IEA electronic annotation

Catalysis of the reaction: P(1),P(4)-bis(5'-nucleosyl)tetraphosphate + H2O = NTP + NMP. Acts on bis(5'-guanosyl)-, bis(5'-xanthosyl)-, bis(5'-adenosyl)- and bis(5'-uridyl)-tetraphosphate.

Genes annotated directly (2):
- GARS1 (glycyl-tRNA synthetase 1): enables, IEA
- NUDT2 (nudix hydrolase 2): enables, IEA; IBA

Identifier: GO:0004081
Parent terms: is a bis(5'-nucleosyl)-tetraphosphatase activity
